ATPase-coupled transmembrane transporter activity
Escherichia coli K-12, Gene Ontology annotations

Primary active transporter of a solute across a membrane, via the reaction: ATP + H2O = ADP + phosphate, to directly drive the transport of a substance across a membrane. The transport protein may be transiently phosphorylated (P-type transporters), or not (ABC-type transporters and other families of transporters). Primary active transport occurs up the solute's concentration gradient and is driven by a primary energy source.

Identifier: GO:0042626
Synonyms: ATP-coupled transmembrane transporter activity; ATP-dependent transmembrane transporter activity; ATPase activity, coupled to transmembrane movement of substances
Parent terms: is a primary active transmembrane transporter activity; is a ATP-dependent activity
Child terms with annotated genes: ATPase-coupled phosphate ion transmembrane transporter activity (1); protein-transporting ATPase activity (5); ATPase-coupled monoatomic cation transmembrane transporter activity (17); ATPase-coupled carboxylic acid transmembrane transporter activity (4); ATPase-coupled lipid transmembrane transporter activity (3); ATPase-coupled ion transmembrane transporter activity (7); P-type transmembrane transporter activity (8); ABC-type transporter activity (66)
Aspect: molecular function
Evidence codes: IBA biological aspect of ancestor; IDA direct assay; IEA electronic annotation; ISA sequence alignment; ISS sequence or structural similarity; NAS non-traceable author statement; RCA reviewed computational analysis

Genes annotated directly (8):
- gsiA (glutathione ABC transporter ATP binding subunit GsiA): enables, IDA PMID:16109926
- yejF (oligopeptide ABC transporter ATP binding subunit YejF): enables, ISS PMID:9873074
- fecE (ferric citrate ABC transporter ATP binding subunit): enables, RCA PMID:2651410
- ytfR (galactofuranose ABC transporter putative ATP binding subunit): enables, ISA PMID:9593292
- metN (L-methionine/D-methionine ABC transporter ATP binding subunit): enables, IDA PMID:12819857; IBA
- ssuA (aliphatic sulfonate ABC transporter periplasmic binding protein): enables, IEA
- thiQ (thiamine ABC transporter ATP binding subunit): enables, IEA
- cydC (heme ABC transporter subunit CydC): enables, IEA; IBA

Genes annotated directly: enables, IBA (14):
ugpC yddA glnQ yojI btuD znuC hisP modF artP phnC gltL yhdZ tcyN mdlA

Complexes and other annotated entities (18):
- Aliphatic sulfonate ABC transporter complex: enables, NAS PMID:10781534
- Autoinducer-2 ABC transporter complex: enables, NAS PMID:15601708
- Dipeptide ABC transporter complex: enables, NAS PMID:9751644
- Galactofuranose ABC transporter complex: enables, NAS PMID:19744923
- Glutathione/cysteine ABC exporter complex: enables, NAS PMID:16040611
- Heme/dipeptide ABC transporter complex, dppA variant: enables, NAS PMID:7536291
- Heme/dipeptide ABC transporter complex, mppA variant: enables, NAS PMID:16905647
- LolCDE lipoprotein ABC transporter complex: enables, IDA PMID:17509078
- Methionine ABC transporter complex: enables, IDA PMID:30352853
- Peptide ABC transporter complex: enables, NAS PMID:17873039
- Putative amino acid ABC transporter complex: enables, NAS PMID:18634750
- Putative peptide ABC transporter: enables, NAS PMID:18634750
- sn-glycerol-3-phosphate ABC transporter complex: enables, IDA PMID:23013274
- Sodium/lithium ABC transporter complex: enables, NAS PMID:32390957
- YcjNOP ABC transporter complex: enables, NAS PMID:18634750
- YdcSTUV ABC transporter complex: enables, NAS PMID:18634750
- YnjBCD ABC transporter complex: enables, NAS PMID:18634750
- YphDEF ABC transporter complex: enables, NAS PMID:18634750

Further genes annotated to more specific terms (68):
- secG (Sec translocon subunit SecG)
- rbbA (ribosome-associated ATPase)
- ydcU (putative ABC transporter membrane subunit YdcU)
- malG (maltose ABC transporter membrane subunit MalG)
- atpE (ATP synthase Fo complex subunit c)
- modA (molybdate ABC transporter periplasmic binding protein)
- copA (Cu(+) exporting P-type ATPase;soluble Cu(+) chaperone)
- btuB (cobalamin outer membrane transporter)
- atpD (ATP synthase F1 complex subunit beta)
- pstB (phosphate ABC transporter ATP binding subunit)
- potG (putrescine ABC transporter ATP binding subunit)
- kdpA (K(+) transporting P-type ATPase subunit KdpA)
- potC (spermidine preferential ABC transporter membrane subunit PotC)
- secF (Sec translocon accessory complex subunit SecF)
- mgtA (Mg(2(+)) importing P-type ATPase)
- CopA(Z)
- gspE (cryptic type II secretion system ATPase GspE)
- potA (spermidine preferential ABC transporter ATP binding subunit)
- oppD (murein tripeptide ABC transporter/oligopeptide ABC transporter ATP binding subunit OppD)
- zntA (Zn(2(+))/Cd(2(+))/Pb(2(+)) exporting P-type ATPase)
- atpA (ATP synthase F1 complex subunit alpha)
- metI (L-methionine/D-methionine ABC transporter membrane subunit)
- yadH (putative ABC transporter membrane subunit YadH)
- ybhS (ABC exporter membrane subunit YbhS)
- malK (maltose ABC transporter ATP binding subunit)
- potH (putrescine ABC transporter membrane subunit PotH)
- mdlB (ABC transporter family protein MdlB)
- atpF (ATP synthase Fo complex subunit b)
- secD (Sec translocon accessory complex subunit SecD)
- ccmA (cytochrome c maturation protein A)
- fhuC (Fe(3(+)) hydroxamate ABC transporter ATP binding subunit)
- afuC (ABC transporter ATP-binding protein AfuC)
- kdpF (K(+) transporting P-type ATPase subunit KdpF)
- yhhJ (ABC transporter family protein YhhJ)
- potI (putrescine ABC transporter membrane subunit PotI)
- cysU (sulfate/thiosulfate ABC transporter inner membrane subunit CysU)
- cysA (sulfate/thiosulfate ABC transporter ATP binding subunit)
- btuC (vitamin B12 ABC transporter membrane subunit)
- alsA (D-allose ABC transporter ATP binding subunit)
- ssuC (aliphatic sulfonate ABC transporter membrane subunit)
- xylG (xylose ABC transporter ATP binding subunit)
- ynjD (putative ABC transporter ATP-binding protein YnjD)
- atpH (ATP synthase F1 complex subunit delta)
- tauB (taurine ABC transporter ATP binding subunit)
- malF (maltose ABC transporter membrane subunit MalF)
- kdpC (K(+) transporting P-type ATPase subunit KdpC)
- araG (arabinose ABC transporter ATP binding subunit)
- atpB (ATP synthase Fo complex subunit a)
- msbA (ATP-binding lipopolysaccharide transport protein)
- macB (ABC-type tripartite efflux pump ATP binding/membrane subunit)
- ybhR (ABC exporter membrane subunit YbhR)
- potB (spermidine preferential ABC transporter membrane subunit PotB)
- modC (molybdate ABC transporter ATP binding subunit)
- atpG (ATP synthase F1 complex subunit gamma)
- cysW (sulfate/thiosulfate ABC transporter inner membrane subunit CysW)
- ssuB (aliphatic sulfonate ABC transporter ATP binding subunit)
- fepC (ferric enterobactin ABC transporter ATP binding subunit)
- rbsA (ribose ABC transporter ATP binding subunit)
- oppF (murein tripeptide ABC transporter/oligopeptide ABC transporter ATP binding subunit OppF)
- kdpB (K(+) transporting P-type ATPase subunit KdpB)
- nikD (Ni(2(+)) ABC transporter ATP binding subunit NikD)
- araF (arabinose ABC transporter periplasmic binding protein)
- cydD (heme ABC transporter subunit CydD)
- yehX (glycine betaine ABC transporter ATP binding subunit YehX)
- yejA (oligopeptide ABC transporter periplasmic binding protein YejA)
- secA (protein translocation ATPase)
- nikE (Ni(2(+)) ABC transporter ATP binding subunit NikE)
- ydcT (putative ABC transporter ATP-binding protein YdcT)
